# Decreased Germ Cell Number MP:0002209

Organism: Mus musculus
Source: Enrichr library MGI Mammalian Phenotype Level 4 2024
Set type: genes associated with a phenotype
Resource: http://www.informatics.jax.org/

Genes (22):
- Rxrb (retinoid X receptor beta)
- Lin28a (lin-28 homolog A)
- Fancc (Fanconi anemia, complementation group C)
- Zfp296 (zinc finger protein 296)
- Msh4 (mutS homolog 4)
- Dnd1 (DND microRNA-mediated repression inhibitor 1)
- Pds5b (PDS5 cohesin associated factor B)
- Sox3 (SRY (sex determining region Y)-box 3)
- Ahr (aryl-hydrocarbon receptor)
- Zfx (zinc finger protein X-linked)
- Tbpl1 (TATA box binding protein-like 1)
- Ar (androgen receptor)
- Klhl10 (kelch-like 10)
- Ythdc2 (YTH domain containing 2)
- Gja1 (gap junction protein, alpha 1)
- Kif18a (kinesin family member 18A)
- Fanca (Fanconi anemia, complementation group A)
- Insl3 (insulin-like 3)
- Wt1 (WT1 transcription factor)
- Bcl2l2 (BCL2-like 2)
- Cdk5rap2 (CDK5 regulatory subunit associated protein 2)
- Map7 (microtubule-associated protein 7)
